GO term: pre-mRNA intronic binding
Species: Arabidopsis thaliana
Database: Gene Ontology annotations
Description: Binding to an intronic sequence of a pre-messenger RNA (pre-mRNA).
Identifier: GO:0097157
Synonyms: pre-messenger RNA intronic binding; pre-mRNA intron binding
Parent terms: is a pre-mRNA binding
Aspect: molecular function
Evidence codes: IBA biological aspect of ancestor; IDA direct assay

Genes annotated directly (2):
- AT1G09230 (RNA-binding (RRM/RBD/RNP motifs) family protein): enables, IDA PMID:24606192; IBA
- AT5G40490 (RNA-binding (RRM/RBD/RNP motifs) family protein): enables, IDA PMID:26099751
